Organism: Homo sapiens
Source: miEAA, miRTarBase mature

microRNAs (8):
hsa-miR-186-5p hsa-miR-147b-3p hsa-miR-7-5p hsa-miR-147a hsa-miR-16-5p hsa-miR-205-5p hsa-miR-210-3p hsa-miR-145-5p

microRNA set: NDUFA4
